microRNA set: NONHSAG006211
Species: Homo sapiens
Database: miEAA, NPInter precursor

microRNAs (1):
- hsa-mir-222
